substrate localization to autophagosome
Danio rerio, Gene Ontology annotations

The localization process by which an autophagic substrate is delivered to a forming autophagosome.

Identifier: GO:0061753
Synonyms: substrate sequestration to autophagosome; substrate sequestration to phagophore
Parent terms: is a establishment of localization in cell; part of autophagosome assembly
Aspect: biological process
Evidence codes: IEA electronic annotation

Genes annotated directly (3):
- bnip4 (BCL2 interacting protein 4): involved in, IEA
- retreg2 (reticulophagy regulator family member 2): involved in, IEA
- bnip3 (BCL2 interacting protein 3): involved in, IEA
